Organism: Rattus norvegicus
Source: Reactome, Enrichment Map gene sets
Note: members projected from human orthologs

Genes (57):
Adrm1, Ccna1, Ccna2, Cdc6, Cdk2, Cdt1, Cul1, Mcm2, Mcm3, Mcm4, Mcm5, Mcm7, Mcm8, Orc1, Orc2, Orc3, Orc4, Orc5, Orc6, Psma1, Psma2, Psma3, Psma4, Psma5, Psma6,
Psma7, Psmb1, Psmb2, Psmb3, Psmb4, Psmb5, Psmb6, Psmb6l1, Psmb7, Psmc1, Psmc2, Psmc3, Psmc4, Psmc5, Psmc6, Psmd1, Psmd11, Psmd12, Psmd13, Psmd14, Psmd2, Psmd3, Psmd6, Psmd7, Psmd8,
Rbx1, Rps27a, Skp1, Skp2, Ubb, Ubbl1, Ubc

Pathway: Orc1 removal from chromatin
Identifier: 10183699
